# hydrolase activity, acting on carbon-nitrogen (but not peptide) bonds, in cyclic amidines

Organism: Canis lupus familiaris
Source: Gene Ontology annotations
Aspect: molecular function
Evidence codes: IEA electronic annotation

Catalysis of the hydrolysis of any non-peptide carbon-nitrogen bond in a cyclic amidine, a compound of the form R-C(=NH)-NH2.

Genes annotated directly (1):
- AICDA (activation induced cytidine deaminase): enables, IEA

Further genes annotated to more specific terms (29):
A0A8I3MZN5 A0A8I3NB76 A0A8I3SBH2 ADA ADAD1 ADAD2 ADAR ADARB1 ADARB2 ADAT1 ADAT2 AMPD1 AMPD2 AMPD3 APOBEC1 APOBEC2 APOBEC3Z1 APOBEC3Z3 ATIC CDA CDADC1 DCTD GCH1 GDA LACC1
MAPDA MTHFD1 MTHFD2 MTHFD2L

Identifier: GO:0016814
Parent terms: is a hydrolase activity, acting on carbon-nitrogen (but not peptide) bonds
Child terms with annotated genes: adenosine deaminase activity (10); cytidine deaminase activity (7); dCMP deaminase activity (2); dCTP deaminase activity (1); guanine deaminase activity (1); cyclohydrolase activity (8); 2'-deoxyadenosine deaminase activity (1); adenosine-phosphate deaminase activity (3)
